aggresome assembly
Dictyostelium discoideum, Gene Ontology annotations

The aggregation, arrangement and bonding together of a set of components to form an aggresome; requires the microtubule cytoskeleton and dynein.

Identifier: GO:0070842
Parent terms: is a inclusion body assembly
Aspect: biological process
Evidence codes: IBA biological aspect of ancestor

Genes annotated directly (2):
- DDB_G0273381 (hypothetical protein): involved in, IBA
- DDB_G0273643 (hypothetical protein): involved in, IBA
